Organism: Danio rerio
Source: FishEnrichr library Phenotype GeneRIF Predicted zscore
Set type: genes predicted for the term from their co-expression with genes already linked to it

Genes (71):
cat, slc2a2, gata6, plxnb2a.1, gcgra, apoc1, mafba, dio2, onecutl, rtn4a, sod1, cyp27b1, dlc, gamt, mttp, ar, agt, nr5a2, igf2b, fgf19, tm4sf5, sdc2, soat2, leg1.1, cldn15lb,
ihha, slco1d1, slc26a2, dio1, igf1, ttpa, gatm, slc3a2a, csad, gapdh, hnf1ba, cyp3a65, dhrs9, foxa3, eepd1, tlr3, anxa4, st3gal7, leg1.2, pllp, aldh8a1, furina, foxa2, osbpl2b, tm4sf4,
rbp4, cxadr, foxo1a, cobl, f10, kcng4b, cdo1, hsd17b4, myo1b, gpx4a, shbg, grna, angptl6, met, rdh1, slc31a1, lnx2b, hamp, enc3, fn1b, esr2b

Gene list: intracellular cholesterol transport
